# enox2

Organism: Homo sapiens
Source: Harmonizome dataset GeneRIF Biological Term Annotations
Set type: biological term
Association: gene-biological term associations from literature-supported statements describing functions of genes
Measurement: association by literature curation

ecto-NOX disulfide-thiol exchanger 2. This gene is a tumor-specific member of the ECTO-NOX family of genes that encode cell surface NADH oxidases. The encoded protein has two enzymatic activities: catalysis of hydroquinone or NADH oxidation, and protein disulfide interchange. The protein also displays prion-like properties. Alternative splicing results in multiple transcript variants. [provided by RefSeq, Aug 2013] (NCBI Entrez Gene Database, 10495)

Genes (2):
ENOX2, HNRNPF
